Gene list: A tetrasaccharide linker sequence is required for GAG synthesis
Species: Homo sapiens
Database: Harmonizome dataset Reactome Pathways
Link: http://www.reactome.org/PathwayBrowser/#/R-HSA-1971475
Set type: pathway
Association: protein-pathway associations from curated pathways
Measurement: association by literature curation

Genes (26):
AGRN, B3GALT6, B3GAT1, B3GAT2, B3GAT3, B4GALT7, BCAN, BGN, CSPG4, CSPG5, DCN, GPC1, GPC2, GPC3, GPC4, GPC5, GPC6, GXYLT1, GXYLT2, HSPG2, NCAN, SDC1, SDC2, SDC3, SDC4,
VCAN
